Organism: Homo sapiens
Source: Biocyc, Enrichment Map gene sets

Genes (4):
ASS1 CPS1 ASL OTC

Pathway: urea cycle
Identifier: PWY-4984
